Human astrovirus 1 Beijing/128/2005/CHN capsid protein
Homo sapiens, Enrichr library Virus-Host PPI P-HIPSTer 2020

Set type: human proteins that interact, or are predicted to interact, with a virus or viral protein
Resource: http://phipster.org/

Genes (11):
YWHAB, YWHAE, TERF2, YWHAH, YWHAQ, CSNK2A1, YWHAZ, YWHAG, SFN, NPM1, CDK2
